Organism: Homo sapiens
Source: miEAA, miRWalk GO mature

microRNAs (27):
hsa-miR-1-3p hsa-miR-106b-5p hsa-miR-124-3p hsa-miR-125a-5p hsa-miR-125b-5p hsa-miR-128-3p hsa-miR-135a-5p hsa-miR-155-5p hsa-miR-15b-5p hsa-miR-16-5p hsa-miR-17-5p hsa-miR-195-5p hsa-miR-199a-5p hsa-miR-199b-5p hsa-miR-205-5p hsa-miR-20a-5p hsa-miR-21-5p hsa-miR-23b-3p hsa-miR-326 hsa-miR-331-3p hsa-miR-335-5p hsa-miR-34a-5p hsa-miR-375-3p hsa-miR-548d-3p hsa-miR-559
hsa-miR-615-3p hsa-miR-99b-3p

microRNA set: GO0007167 enzyme linked receptor protein signaling pathway
